NONHSAG014396
Homo sapiens, miEAA, NPInter mature

microRNAs (3):
hsa-miR-10a-3p hsa-miR-10b-3p hsa-miR-330-3p
